# resistance to chemicals: decreased (rapamycin)

Organism: Candida albicans SC5314
Source: Candida Genome Database phenotype annotations

Genes whose perturbation gives this phenotype (24):
- MIG1 (transcription factor): null, homozygous diploid, systematic mutation set, strongly sensitive PMID:20041210
- ARG81 (Arg81p): null, homozygous diploid, systematic mutation set, strongly sensitive PMID:20041210
- NDT80 (transcription factor): null, homozygous diploid, systematic mutation set, strongly sensitive PMID:20041210
- CAALFM_CR06090WA (TOR complex subunit): null, heterozygous diploid, competitive growth PMID:19115836
- BCR1 (transcription factor BCR1): null, homozygous diploid, systematic mutation set, strongly sensitive PMID:20041210
- NRG1 (Nrg1p): null, homozygous diploid, systematic mutation set, strongly sensitive PMID:20041210; null, homozygous diploid, classical genetics PMID:19197361
- VPS21 (Rab family GTPase): null, homozygous diploid, classical genetics PMID:19364843
- SCH9 (serine/threonine protein kinase): null, homozygous diploid, classical genetics PMID:20345900
- TOR1 (phosphatidylinositol kinase-related protein kinase): null, heterozygous diploid, competitive growth PMID:19115836
- TCO89 (Tco89p): null, homozygous diploid, classical genetics PMID:17298473; null, heterozygous diploid, competitive growth PMID:19115836
- HOG1 (mitogen-activated protein kinase): null, homozygous diploid, classical genetics PMID:18625027
- APS3 (Aps3p): null, homozygous diploid, classical genetics PMID:20870878
- BMH1 (14-3-3 family protein): reduction of function, heterozygous diploid, classical genetics, increased sensitivity to rapamycin (S188P or K51E at 37 deg C; L231S at 30 or 37 deg C) PMID:15184577; reduction of function, heterozygous diploid, classical genetics, 37 deg C, mutant allele integrated at URA3 in bmh1 homozygous null background PMID:15549319; reduction of function, heterozygous diploid, classical genetics, 30 or 37 deg C, mutant allele integrated at URA3 in bmh1 homozygous null background PMID:15549319
- KOG1 (ubiquitin-binding TORC1 subunit): null, heterozygous diploid, competitive growth PMID:19115836
- VPS11 (tethering complex subunit): null, homozygous diploid, classical genetics PMID:16215175; reduction of function, heterozygous diploid, classical genetics, sensitivity is intermediate between that of the homozygous null mutant and wild type PMID:16215175
- ZCF29 (Zcf29p): null, homozygous diploid, systematic mutation set, strongly sensitive PMID:20041210
- RHB1 (putative GTPase): null, homozygous diploid, classical genetics PMID:19095072
- YPT72 (Rab family GTPase): null, homozygous diploid, classical genetics PMID:19364843
- ZCF3 (Zcf3p): null, homozygous diploid, systematic mutation set, strongly sensitive PMID:20041210
- GZF3 (Gzf3p): null, homozygous diploid, systematic mutation set, strongly sensitive PMID:20041210
- RCK2 (serine/threonine protein kinase): null, homozygous diploid, classical genetics PMID:18625027
- TUP1 (chromatin-silencing transcriptional regulator): null, homozygous diploid, systematic mutation set, severely sensitive PMID:20041210; null, homozygous diploid, classical genetics PMID:19197361
- RIM101 (alkaline-responsive transcriptional regulator): null, homozygous diploid, systematic mutation set, strongly sensitive PMID:20041210
- CAALFM_C102720WA (uncharacterized protein): null, homozygous diploid, systematic mutation set, strongly sensitive PMID:20041210

Parent terms: is a resistance to chemicals: decreased
